Gene list: layer 6b of RSC
Species: Mus musculus
Database: Enrichr library Allen Brain Atlas
Set type: genes expressed above or below the brain average in a brain structure
Resource: http://www.brain-map.org/

Up-regulated or higher (301):
Abra, Abtb1, Acot12, ACSM2A, Actr1a, Adam10, Adamts4, Adamts9, Adgra1, Agpat2, Aldh1b1, Ankrd10, Ankrd29, Arhgap25, Arhgap26, Arhgap28, Arl1, Asap1, Ash1l, Atp2a2, Atp7a, Atp8b2, Atp8b3, B3galt1, B3galt2,
Bax, Baz1b, Bcl11a, Bhlha9, Blnk, Bmp3, Bpifa2, Bpifb2, C17ORF89, C8ORF34, Ca1, Casz1, Cbln1, Cc2d1b, Ccdc27, Cckbr, Ccl4, Ccn1, Ccn2, Cd1d1, Cd34, Cd6, Cdc25c, Cdh11, Cdh18,
Cdh20, Cercam, Chl1, Chmp2b, Cibar1, Cldn9, Clpb, Clstn2, Cnot7, Cntn3, Col4a4, Col5a1, Col6a1, Cox4i2, Cplx3, Ctnnb1, Cuzd1, Ddx54, Dhh, Dkk3, Dlgap1, Dll4, Dlx3, Dnajb8, Dok5,
Dsc3, E2f1, E2f8, Efhd2, Ei24, Eipr1, Enpp6, Esco2, Erf, Etv5, Fasn, Fbln2, Fbxl16, FCGR1A, Fem1a, Fezf2, Fgd5, Fgf13, Fhip1b, Flt3l, Fos, Foxm1, Fzd7, Gale, Gbp6,
Gdf7, Gng12, Gosr1, Gpr161, Gpr83, Gps2, Grm3, Gxylt2, Gzf1, Gzma, H2bc4, Hdgf, Hdhd5, Hdlbp, Helb, Hic1, Hoxa5, Hoxc10, Hp1bp3, Hrh1, Hs3st2, Hsd17b12, Id2, Ier5, Ift54,
Igfbp4, Igsf21, Igsf9b, Il17ra, Ing5, Irf5, Itgb7, Kat14, Kcne4, Khdrbs3, KIAA0430, KIAA1107, KIAA1217, Kif23, Kifc2, Klf4, Knl1, Krt80, Lipm, LOC102723903, Loxl4, Lpcat3, Lyg1, Mageh1, Map3k5,
Mdga2, Mdp1, Med1, Melk, Mfsd2b, Mical2, Midn, Mmp16, Mmp17, Mphosph6, Myh11, Myl1, Myl12b, Myl4, Ncald, Ndst1, Nemp2, Net1, Nfix, Nfya, Noazfp, Npas4, Npat, Nptx1, Nr2f1,
Nr3c1, Nr3c2, Nr4a1, Nrp1, Nsmce4a, Nudt16l1, Nudt4, Ogfrl1, Olfml1, Olig2, Or2t1, Or6a2, Osbpl10, Pacs1, Pafah1b1, Pak5, Papola, Pcdha12, Pcna, Pde1a, Pde7a, Pde9a, Pdlim1, Per1, Phc1,
Picalm, Pigp, Pip5k1c, Pitx3, Pla2g3, Plekhg5, Plxna2, Plxnc1, Pnrc2, Poc1a, Polr2c, Pop4, Pou5f2, Ppid, Prkag2, Prkcb, Prkrip1, Prss12, Cap1, Psd3, Ptar1, Pth1r, Ptk7, Pygl, Rab26,
Rab5b, Rai14, Rbbp4, Rbbp9, Rbl1, Rbm14, Rell1, Rnaseh2c, Rnf43, Rpgrip1, Rprm, Rxfp1, Sash1, Satb1, Sdk2, Septin7, Serinc2, Setd1a, Slamf6, Slc1a2, Slc35b3, Slc35f1, Slc60a1, Slc8a1, Slco4c1,
Smap1, Snai1, Spib, Spint1, Spire1, Stard6, Sumo1, Sumo2, Synj2, Sytl2, Tatdn2, Tbr1, Tceal9, Tdrd1, Thbs4, Tle1, Tle3, Tle4, Tmem151a, Tmem179b, Tmem236, Tmem38a, Tnfrsf21, Tnni3k, Top1,
Top2b, Trhde, Trib1, Trim59, Trmt9b, Tut7, Ube2i, Ube2w, Ubxn2b, Usp25, Vkorc1l1, Vopp1, Vps37b, Wnk4, Xab2, Xkr7, Xrcc3, Ykt6, Ypel3, Zbtb45, Zc3h14, Zdhhc9, Zfp28, Zfp507, Zfp628,
Zfp827

Down-regulated or lower (300):
Abcc12, Acacb, Acrv1, Actr5, Adam28, Adat1, Agrn, Agtrap, Ankfn1, Apoc2, Apol6, Arhgef40, Arrdc2, Art4, Atp11c, Aurkb, Avpr2, Awat1, B4galnt2, Barhl1, Bbox1, Bcl6b, Bet1, Birc5, Bmpr1b,
C10ORF62, C14ORF169, C16ORF13, C16ORF54, C16ORF72, C17ORF58, C19ORF57, C20ORF196, C20ORF96, C8ORF58, Capn9, Card9, Cd53, Cdc50b, Cdca4, Cdh17, Cdr2, Cep120, Cep164, Chaf1a, Chek2, Chst7, Chsy1, Cimap1d, Cklf,
Clec10a, Clec4d, Clrn3, Cnr2, Col15a1, Col4a5, Col6a6, Col9a2, Creb3l1, Ctnnal1, Ctxn2, Cubn, Cxcl3, CYP2C18, Dach2, Dck, Dctd, Ddx52, Ddx60, Dennd1b, Dera, Dhrs13, Dmrt3, Dnajb4, Dnajc1,
Dnajc19, Dnm2, Dock11, Dock7, Dpm3, Dtd1, Eci1, Edn2, Eif2b3, Eif4enif1, Elof1, Emg1, Eno4, Etfdh, Fastkd2, Fbxl13, Fig4, Fign, Fignl1, Fmnl3, Gja8, Gkap1, Glo1, Gng7, Gpc5,
Gpld1, Gpn3, Gpr107, Gpr153, Gpr160, Grhl2, Gstcd, Gstm2, Has1, Hbegf, Hcn3, Hddc2, Hhat, Hmga1, Hoxb6, Hpcal1, Hpn, Hyal1, Ifit1, Ifnk, Il17rc, Ino80d, Ints2, Iqcf1, Isoc1,
Itga2, Itpkb, Izumo1r, Jkamp, Klhl9, Kti12, Lgals8, Lgr5, Liph, Lmcd1, Lmod2, LOC100506944, LOC101929469, Lrat, Lrrc27, Mael, Mapk1ip1l, Ebf3, Mcm8, Megf11, Mettl1, Mgmt, Mgp, Mia2, Micos10,
Mip, Mmp15, Mmp7, Mospd1, Mpnd, Mpzl3, Mrgpre, Mrgprx3-ps, Mrpl19, Msh5, Msrb3, Myo3b, Nanos3, NAT6, Ncf4, Nek5, Nid2, Nodal, Notch4, Nrip2, Nsrp1, Nsun4, Nubp2, Nucb1, Nutf2,
Oc90, Or1d2, Or4k5, OR7C1, Ostc, Pak2, Pals1, Paqr5, Patl2, Patz1, Pax2, Pcdhb14, Pde3a, Pde8a, Pdk4, Pear1, Pigl, Pigv, Pilra, Pkd2l2, Pla2g4c, Plbd1, Pld5, Plg, Plpp4,
Pnp, Pnpla5, Polr3e, Ppfia1, Ppih, Ppp4c, Prpsap2, Ptpn13, Ptpn22, Pym1, Rab39a, Ranbp17, Rasa4, Rasip1, Rbm11, Ric8b, Rpp21, Rtl3, Rtn4ip1, Sema3d, Sfrp2, Sh2b2, Slamf7, Slc1a6, Slc22a2,
Slc25a25, Slc39a12, Slc5a8, Lat2, Snrnp48, Xdh, Sox15, Spata20, Spata22, Spo11, Spr, Srd5a3, Srpk3, Steap3, Styxl1, SULT1C3, Sycp3, Tafa5, Tapbp, Tapbpl, TAS2R16, TAS2R60, Tbc1d10c, Tbx2, Tbx21,
Tcea3, Tcn2, Tektl1, Tent5b, Tespa1, Tex261, Tfpi, Tgfbr2, Themis, Timm23, Timp3, Tll2, Tmem106c, Tmem176a, Tmem204, Tmem207, Tmem67, Tmem79, Tomm40, Tpcn2, Tph1, Trarg1, Trip11, Trmt11, Trp53i13,
Ttc21a, Tyw3, Ublcp1, Ufsp1, Upb1, Upk3b, Usp18, Vars1, Vasp, Veph1, Vgll1, Vps50, Vsig10, Vwa3a, Wdfy4, Zbtb25, Zdhhc19, Zfand2a, Zfhx3, Zfp462, Zfp521, Zfp618, Zfp879, ZNF627, Zng1
